Organism: Homo sapiens
Source: miEAA, miRWalk Diseases mature

microRNAs (1):
- hsa-miR-140-5p

microRNA set: Cleft Palate
